# 5'-3' exonuclease activity

Organism: Candidozyma auris
Source: Gene Ontology annotations
Aspect: molecular function
Evidence codes: IEA electronic annotation

Catalysis of the hydrolysis of ester linkages within nucleic acids by removing nucleotide residues from the 5' end.

Genes annotated directly (2):
- B9J08_004636: enables, IEA
- CJI97_002113: enables, IEA

Further genes annotated to more specific terms (3):
- B9J08_002051
- B9J08_002661
- B9J08_002569

Identifier: GO:0008409
Parent terms: is a exonuclease activity
Child terms with annotated genes: 5'-3' RNA exonuclease activity (1); 5'-3' DNA exonuclease activity (2)
